Organism: Homo sapiens
Source: Harmonizome dataset TISSUES Text-mining Tissue Protein Expression Evidence Scores
Set type: tissue
Association: protein-tissue associations from automated text-mining of biomedical literature
Measurement: association by text-mining

Genes (1221):
KRAS, NRAS, AKT1, HRAS, CASP3, CDH1, CCKBR, CCK, SMAD4, SST, BIRC5, TP53, CCND1, SSTR2, EGFR, GAST, BAX, INS, MUC4, MUC1, TNFSF10, BCL2L1, PEX6, MMP2, NDUFA5,
MMP9, GRP, CDKN1A, STAT3, CCKAR, REG3A, XIAP, DCK, ANXA5, GLI1, CFTR, PARP1, BTC, TGFB1, MSLN, CASP8, PIM3, CD44, CEACAM6, BRCA2, MTOR, VEGFA, SRC, SMAD2, SLC29A1,
CLDN4, MAP2K2, OGFR, RAD51, CDK2, BCL2L11, JUN, CDKN2A, ERBB2, IGF1R, ASPSCR1, PSCA, HDAC9, DYRK1B, CCNB1, ZEB1, CHEK1, TGFBR2, CDH2, S100P, HIF1A, MIR21, CASP9, AKT2, PROM1,
PTGS2, DNTT, S100A4, TUSC3, ERBB3, CD24, GCG, GK3, PLAU, NEUROG3, IL32, NTS, GCK, FN1, MET, CDK4, NLRP2, GRPR, RREB1, PAX4, SPINK1, TGFBR1, BEND4, ZHX2, IGF1,
NFKBIA, PRSS1, BNIP3, SLC39A4, SMAD3, RRM2, PCNA, CEL, H2AX, SHH, UPRT, REG4, NUPR1, CHMP1A, SSTR5, PRKD1, LSM1, C3orf52, HSP90AA1, TMPRSS4, PTEN, HDAC1, TNFRSF10B, L1CAM, VIP,
HMGA1, MDM2, RABIF, EIF2AK3, PRDM15, FAM3B, KPNA7, CDK6, ALOX5, TRIM31, TNF, TYMS, TERT, INSM1, HMX1, EIF4EBP1, ODC1, PPARG, CTNND1, SSR2, HNF4A, NLRP9, CDC37, CXCR4, H3-7,
DNMT1, TNFRSF6B, H3-3B, H3-3A, FOXM1, AURKA, SSTR1, CXCL8, ARPC1A, MED29, ZG16B, GP2, NEUROD1, ABCC3, MIR95, NRP1, CASP7, ABCG2, GPC1, NOTCH1, FGF2, MAPK8, IAPP, ZEB2, CDA,
INSR, MMP7, NDRG1, DKK3, CDKN1B, FASLG, ARHGEF10, NME5, RPS6KB1, DPYD, PTF1A, ST3GAL3, KRT8, NUAK1, ZC3H7A, GADD45A, MAPK3, EZH2, DNMT3B, SLC28A1, CDK1, SMAD7, SLC5A5, ST3GAL4, AGR2,
FGFR1, SMO, BCL2, SFN, ERG28, MUC17, CDC25B, ABCC5, CDC25A, SLC2A2, F2RL1, GLI2, CDC25C, MARVELD3, CA2, BECN1, MARVELD2, LIG1, PIM2, ZNF462, FGF1, THBS1, RAB3D, RAC3, CXCL12,
NOP14, RAC1, OCLN, HHIP, SNED1, SFXN5, TP53INP1, FADD, ANXA2, BSG, MAFA, CCND3, RRM1, SSTR4, WNT8A, SMURF1, TSPO, XRCC6, VEGFC, IL1B, TCEA3, HBEGF, FLT1, DNAJA1, IL6,
CTNNB1, LCN2, TNS4, DDIT3, WNT7B, CTRC, SNAI1, FRAT2, CLK2, JAK2, RALB, KCMF1, PSMA4, SOD2, ABCB1, LOX, CHCHD3, LZIC, RUNDC3B, TF, DCLK1, ALOX12, ERBB4, VANGL1, HSPA4,
CLCA2, SFXN2, CCT2, PTK7, KLF10, EPCAM, GIPC2, CCN2, PTPN3, RAB3B, GLP1R, RALA, EZR, ATM, IL13RA2, BRCA1, YPEL1, CLDN18, ABCC1, ZC3H11A, MAP2K3, TOP1, FOS, VMP1, PPP1R15A,
TYMP, BIRC2, SFXN3, CSMD2, SLC2A1, SEBOX, MIR221, C19orf48P, CFLAR, PTCH1, CTSB, GPR161, MUC2, NDUFC2, RAB3A, GSK3B, SCTR, NOCT, BCL2L10, EPHA2, MUC16, ADCYAP1, WNT8B, WNT2B, NKD2,
H4C3, H4C2, H4C1, H4C6, H4C5, H4C4, H4C12, H4C11, H4C9, H4C8, H4C15, PTPN13, H4C14, FGFR2, AIFM1, H4C13, H4C16, PAK4, TXNIP, RIOK3, HBA1, TACR1, ZNF415, ABCC8, RPL38,
RHBDF1, KLF16, WNT9B, MAP3K5, REG1B, ARTN, ZBTB10, MIR212, HBA2, LDOC1, PPY, HS3ST3B1, NQO1, RBMS3, PLG, GATA6, RUNX3, MST1, CLCA1, SIRT1, SEC61A1, TAC1, RAD51C, STAT1, CEP104,
BHLHE40, DIRAS3, RAB3C, SLC25A25, STX1A, SLC25A24, QSOX1, ADCY2, DUSP6, GART, ABCC4, B3GNT6, ARID1B, GPRC5A, SP1, ZNF382, CLCA4, PPM1H, PDX1, AKT3, ALB, ICAM1, FRAT1, CD82, NANS,
CHGA, TJP1, IQGAP1, SYT3, CREB1, SULF1, GIPC1, IGHV3-30, LINS1, MMP14, NDST1, HDAC2, MUC5B, ETS1, RNF13, CAVIN2, CPB1, HDAC3, CCND2, SLC39A6, COL18A1, BRSK2, NANOG, TFF2, TXN,
JDP2, MAL2, KLK7, PROK1, TMPRSS9, TMEM204, NEK8, ANP32A, ATF4, EGR1, FAM3C, MMP1, KRT18, MAPKAPK2, PMAIP1, YAP1, ING4, KDR, PYY, VEGFB, CDH3, HK1, ANP32CP, CDC42, BIRC3,
SFXN1, ZNF224, GDF15, SPINT1, LUM, MIR107, USP11, TXNDC5, HYAL3, APLP2, IL1A, HGF, PDIA6, EML1, WNT6, ACTR1A, NMB, BUB1, SMARCA4, SLC6A1, FBXW11, VAMP5, STK11, TUBB, CDCP1,
LGALS1, WNT3A, SRPX, MX1, GSPT2, WNT3, GLB1, DIABLO, ZKSCAN1, ACTR1B, ITGB1, LGALS3, PPIB, SYCN, RPL26, RPL39, RNASEH2A, TBX2, MIR10A, CREM, BBS2, SNIP1, MIR190A, F3, KRT23,
NPTX2, MAP1LC3B, PSMD11, PLK1, AREG, MIR17, KCNT2, KREMEN2, PHLDA3, MRC2, RPL30, PKD1P6, CAV1, RHOXF2, XBP1, PFKFB2, SLC29A2, PSMC6, MAPK1, PDIA5, GGT2P, MECOM, RECK, TNK1, GAL,
PNLIPRP1, MGAT5, PRKDC, CSK, MAP4K1, ADAM9, XPA, GIPC3, NT5E, YY1, GCNT1, NAA10, CMTM5, CXCR2, SLC1A7, TIMP2, GHRH, SDC2, SLC5A8, MIR222, MTA1, TGM2, SMUG1, BMI1, S100A6,
FGF5, ZNF23, TFPI2, VDAC1, OLFM4, HNRNPDL, STMN1, MCM7, SOS1, SUFU, RPL23A, BNIP3L, KCNH2, CIB2, DPYSL3, ERN1, VDAC2, CAT, ROBO1, CABP5, NTSR1, SOCS3, MBD1, SCAMP1, ATF6,
TRMT1, FANCG, MIR27B, MIRLET7C, IFITM1, GJD2, DYM, PRIMA1, WNT10A, KCNT1, ABCC13, DPEP3, ATXN10, CA9, NNMT, PTPA, SSTR3, HNRNPA1, KCNA10, SPOCK3, HNRNPC, STC1, NGF, RCC1, AXL,
GPR119, ATR, THEM4, VASH1, LIN28B, LIG3, CA4, NEK9, TPX2, TAP1, MIR192, WNT7A, NLE1, DMBT1, TWIST1, RPS13, PTPN6, P2RY2, DPEP2, PCSK7, NKX2-8, SLC28A2, AURKB, BMP2, CASP2,
MDFI, ETV4, KSR1, GCKR, RET, BOP1, FZD5, NES, CTAGE1, MIR100, ISL1, BMP8B, GDNF, SIK1, ECRG4, FUT3, DMKN, MAP4, SKP2, DKK2, MRPS7, PDCD4, BGN, ARHGDIB, DKK1,
CDX2, RPLP2, WSB1, NIT1, PSMA5, RNASE1, NMBR, WNT5B, MAP3K7, GADD45B, RB1, CCAR1, PXN, SOX18, C19orf33, EREG, PHLPP1, BMP4, SERPINE1, HNF1B, TGM1, MUC6, PNLIP, SELE, TGFB2,
TCF7L2, MIRLET7B, ZNF146, BRS3, FOXA2, PRKN, PFDN5, MPZL2, GIT2, ADAM8, KCNH5, TNFRSF10C, SLC26A2, TMSB10, FUT6, COL14A1, KCNN4, RAP1B, FANCC, TMPRSS15, S100A8, SLC26A3, MMP21, INSIG2, SLC26A5,
SON, FBXW7, CBX7, ANO1, MGMT, P2RY6, EFNA3, NEK6, IL6ST, LTB4R, KCNJ11, EEF1D, SLC26A6, MYO7A, ZCCHC7, RNF8, PFKFB3, TRAP1, CCNE1, MIR148B, ACVR1, XRCC3, FUT7, FANCD2, MED19,
P2RY11, PPAN-P2RY11, C1GALT1C1, MDK, RASSF2, MIR210, MIR10B, ADGRG1, SELENOI, EPS8, MIR185, VANGL2, PCSK9, PSMA1, CD74, S100A2, RAD50, MEGF6, SKI, BBC3, TFAP2A, OSR2, SEMA4D, ANXA8, PLCZ1,
PPP2R2A, TAB1, ABCA12, HOXA3, ZNF197, UIMC1, BHLHA15, CCN6, RAD17, AGER, ZNF35, FAP, CHPF, IFNAR2, GNAI3, OGT, CCR4, ATF2, CNOT2, HAVCR1, CTNNAL1, DSG2, NTSR2, EVPL, BID,
PDE6C, MNX1, FUT1, ATOH1, RGS11, ADRM1, HOXB7, FBLN2, CCN5, REM2, REV1, CCNB2, TP53AIP1, BUB1B, SEPTIN4, KCNK5, HES5, CCN4, SFRP4, PTTG1, RPS6KA2, XRCC2, RPH3A, PPIA, CCNE2,
CYTIP, SYT7, STX1B, FBXO8, LAMP2, MIR22, COPS5, PRDX1, TRPM8, MFN1, S100A10, JAM3, ATG12, PGPEP1, KCNMA1, GJB2, PRP4K, TLK1, GIP, TCF3, DBP, GPD2, HNRNPA2B1, RGCC, PPP2R1A,
WNT2, EXO1, MVP, PRSS8, KIF11, KCNK18, SPHK2, SIM2, STX3, IRS2, MAZ, MIR96, LRP6, RXRA, LHX2, MALT1, COL6A3, STK4, ACVR2A, VAMP3, FURIN, ANXA4, TEP1, NKD1, PDGFRB,
DGUOK, ESPL1, ACVR1B, CHN2, MAP4K5, CDH4, FUT2, CD226, CCNA2, LCP1, KCNK10, SALL3, BORA, MMP24, ING5, PTAFR, TPT1, CCL25, IDH3B, USP9X, MAFB, UCK2, BAG4, CCNG1, MST1R,
GIPR, SIM1, TM4SF1, TFIP11, MMP10, ACKR5, IL22, IRS1, AQP8, WNT10B, E2F3, WFS1, RAD52, FUT5, NID1, CA3, LRAT, TENT4A, STXBP1, MMP26, CTH, ABCC2, ATP6V0A1, NCR1, PLEC,
ECT2, PLP1, TAGLN, PDIA3, ACE2, MIR183, GNE, MCHR1, MAPK11, SPHK1, GJC1, MVD, KCNK9, HNRNPK, STX4, OMG, GGT1, NKX2-2, PSMD4, CALB2, HSPA5, AHCYL2, MAF, STX2, MC2R,
ARNT, HNRNPH1, TRPV1, GDI1, C4A, IL17C, NR3C1, BOC, RBM4, MYLK2, KCNJ8, RPN1, AHCYL1, CLDN1, ESAM, PREP, CLDN7, SLC19A3, EEF1B2, ITPR2, RALBP1, KLRK1, GHRL, CACNA1S, NOX1,
SMAD6, DUSP1, PSMB1, ENPEP, PRKD3, PLK4, CPE, FERMT1, TFF3, RAB13, FADS1, IER3, SLC30A2, G0S2, AHCY, CAPG, PTK2B, SELENOS, MMP3, LMAN1, CDX1, CLOCK, TRH, BEST1, RGS19,
CLEC3A, B3GALNT1, RPS19, IL33, FGF7, BBOX1, SLC19A2, RPN2, SDF4, COX5A, ACVRL1, ITGB3, TKT, FZD3, CLEC2B, CLPS, RORC, CLEC10A, EBI3, SORBS2, IGFBP2, SMG1, TSPAN1, GDI2, RGS3,
USP22, PDIA4, PPOX, HS6ST2, EXOC2, TGFB3, HNF1A, PFKFB4, SLC10A3, NEO1, KIF2C, ZSCAN1, ZFP36L1, EHMT2, GPR39, PSMB5, MARK2, EDNRB, CHRM4, GZMB, S100G, INTU, PIAS4, WNT11, RAB2A,
DNAJB1, FUBP1, FOXQ1, ARHGEF2, KLK10, SLC4A4, TPRG1L, CD164, FLT3, AKR1B1, OAZ1, LDHA, MMEL1, AMY2A, CIRBP, MPST, FRZB, EPHB2, CALM3, CALM2, MIR146A, CALM1, SMAD9, IL2RG, SESN1,
CSF1, F2R, FKBP8, BMP10, FOXH1, E2F1, WASF3, POT1, ATIC, RNASEH1, EIF4E, P2RX4, RIOX2, COL6A1, SLC1A5, TRPC6, XPO1, ESRP1, PKLR, SMARCC1, NFE2L2, MCL1, PYGB, PYGL, HIC1,
RPS16, DYRK1A, PYGM, MZF1, SCGB1D1, SYP, ALDH1A1, CDC20, PPIF, DUOX2, BRD4, PTPRJ, TNFSF13, MIR31, ST6GAL1, RPE65, PIAS1, SLC46A1, SOX17, PIM1, THBS2, DNMT3A, LIFR, RBPJ, PPP4C,
COL4A2, PRKCA, CAMK2B, NDRG2, CPS1, FZD8, PI3, P2RX1, GLI3, AHR, ARHGEF1, CLDN3, PRF1, PFKFB1, AURKAIP1, PLA2G4A, NUMB, EIF2B5, FZD10, FRK, MTR, WNT5A, ARHGAP35, CIITA, COX5B,
ELOVL4, PRKD2, PKM, RRM2B, P2RX2, CNTF, HSP90B1, HIVEP3, MCRIP2, USP5, TNFRSF11B, TPI1, UCP2, PKD1, FXYD5, RPLP0, TPM4, SULT2A1, MBOAT2, CNTNAP2, TRPC5, HYOU1, CTRB2, PRDM2, SLC15A1,
SFRP1, BCL10, ENPP2, TUBB2A, ANGPT2, MIR214, LGALS3BP, ADH1A, B4GALT6, PDS5B, RAB1A, PTK6, CDSN, SOCS1, PIGR, GNS, IRAK3, MDH2, CTRB1, HSPD1, SESN2, RPL29, TFG, NDUFA13, PCCA,
TEK, DGAT2, MNT, JAK1, ANPEP, MUC13, MDH1, DPEP1, RIPK1, CASR, IL1R1, FLT4, TIMP1, BHLHE41, PIDD1, S100A9, MYBL2, VEGFD, KL, PDCL2, GNA15, SCARB1, CENPE, ADA, ARHGAP1,
BMPR2, GH2, KAT5, EGR3, PYCARD, RPL32, BCL2A1, HTATIP2, CARD17P, NELL2, PSAP, GNA11, APEH, PBX2, ADORA3, CLN3, KIF23, XAF1, FZD6, GRB2, PAFAH1B1

Gene list: pancreatic cell line
